BIOCARTA_CDK5_PATHWAY
Mus musculus, MSigDB 2026.2.Mm, BioCarta pathways

Phosphorylation of MEK1 by cdk5/p35 down regulates the MAP kinase pathway. Map kinases transduce responses to extracellular signals by a variety of routes, and communicate with other pathways through extensive crosstalk networks. A closely studied Map kinase cascade originates with tyrosine kinase activation, and activation of Ras. Ras activates Raf, Raf activates the Map kinase kinases Mek1 and Mek2 and these kinases activate downstream Map kinases like Erk1 and Erk2. Erk1 and Erk2 in turn activate transgenes like p35 through the Map kinase activated transcription factor EGR-1. Mek1 plays a central role in many different Map kinase pathways. Factors that activate Mek1 include growth factors like NGF, cytokines, chemokines, and phorbol ester, resulting in cellular proliferation and survival. Mek1 activation may also play a role in differentiation in neuronal tissues. In cultured neuronal PC-12 cells, NGF induces neurite outgrowth via Mek1 and the map kinase pathway. Constitutive activation of Mek1 can transform cells and may play a role in cancer. The crucial role of Mek1 in a variety of pathways including cellular transformation suggests that the cell must tightly regulate its activity. Cdk5 is a kinase that regulates the activity of Mek1. Although Cdk5 is a member of the cyclin-dependent kinase gene family, the activity of Cdk5 does not appear to be regulated by cyclins, but is activated by association with p35. Cdk5 does not act as a checkpoint kinase to regulate cell cycle progression, but acts as a regulatory kinase involved in other post-mitotic processes such as neuronal activity such as neuronal migration during development and neurite outgrowth. Mice lacking Cdk5 exhibit defects in neuronal development. One target of Cdk5 is Mek1. Phosphorylation of Mek1 by Cdk5 represses Mek1 activity and blocks downstream cellular responses. The activation of p35 by Map kinase pathways followed by deactivation of Map kinase signaling by the Cdk5/p35 complex completes the loop of a feedback circuit to terminate Map kinase signaling.

Members (13):
- Cdk5 (cyclin dependent kinase 5)
- Cdk5r1 (cyclin dependent kinase 5, regulatory subunit 1)
- Egr1 (early growth response 1)
- Hras (Hras proto-oncogene, GTPase)
- Klk1b3 (kallikrein 1-related peptidase b3)
- Klk1b4 (kallikrein 1-related pepidase b4)
- Map2k1 (mitogen-activated protein kinase kinase 1)
- Map2k2 (mitogen-activated protein kinase kinase 2)
- Mapk1 (mitogen-activated protein kinase 1)
- Mapk3 (mitogen-activated protein kinase 3)
- Ngf (nerve growth factor)
- Ngfr (nerve growth factor receptor (TNFR superfamily, member 16))
- Raf1 (Raf1 proto-oncogene, serine/threonine kinase)
